# abnormal organ of corti supporting cell morphology

Organism: Mus musculus (genes given as human orthologs)
Source: Harmonizome dataset MPO Gene-Phenotype Associations
Set type: phenotype
Association: gene-phenotype associations from phenotyping studies of knockout mice
Measurement: association by various assays depending on phenotype

any structural anomaly in the highly differentiated epithelial cells with distinctive morphological features surrounding the hair cells in the organ of Corti; inner hair cells (IHCs) are normally surrounded by (inner and outer) phalangeal cells while OHCs are in contact with Deiters and pillar cells; Hensen cells are positioned further laterally in the organ of Corti (Mammalian Phenotype Ontology, MP_0004300)

Genes (33):
- PSAP (prosaposin)
- CDKN1B (cyclin dependent kinase inhibitor 1B)
- FGF20 (fibroblast growth factor 20)
- FBXO2 (F-box protein 2)
- PCDH15 (protocadherin related 15)
- SLC4A7 (solute carrier family 4 member 7)
- SLC26A5 (solute carrier family 26 member 5)
- ATP2B2 (ATPase plasma membrane Ca2+ transporting 2)
- ESPN (espin)
- TMC1 (transmembrane channel like 1)
- KCNMA1 (potassium calcium-activated channel subfamily M alpha 1)
- ADGRV1 (adhesion G protein-coupled receptor V1)
- THRB (thyroid hormone receptor beta)
- KCNQ1 (potassium voltage-gated channel subfamily Q member 1)
- TUB (TUB bipartite transcription factor)
- GFI1 (growth factor independent 1 transcriptional repressor)
- FGFR1 (fibroblast growth factor receptor 1)
- SPRY2 (sprouty RTK signaling antagonist 2)
- PAX8 (paired box 8)
- LAMA2 (laminin subunit alpha 2)
- SLC12A2 (solute carrier family 12 member 2)
- CELSR1 (cadherin EGF LAG seven-pass G-type receptor 1)
- CLRN1 (clarin 1)
- POU4F3 (POU class 4 homeobox 3)
- SRRM4 (serine/arginine repetitive matrix 4)
- NR2F1 (nuclear receptor subfamily 2 group F member 1)
- OTOA (otoancorin)
- FGFR3 (fibroblast growth factor receptor 3)
- GATA3 (GATA binding protein 3)
- JAG2 (jagged canonical Notch ligand 2)
- ATP8B1 (ATPase phospholipid transporting 8B1)
- SOD1 (superoxide dismutase 1)
- CYS1 (cystin 1)

Link: http://www.informatics.jax.org/searches/Phat.cgi?id=MP:0004300
